Organism: Rattus norvegicus
Source: miEAA, miRBase Seed family mature

microRNAs (1):
rno-miR-203a-3p

microRNA set: UGAAAUG
